# RNA 3' uridylation (GO:0071076)

Organism: Homo sapiens
Source: miEAA, GO Annotations indirect mature

microRNAs (162):
hsa-let-7b-5p, hsa-miR-101-3p, hsa-miR-106a-5p, hsa-miR-106b-3p, hsa-miR-106b-5p, hsa-miR-10a-5p, hsa-miR-1234-3p, hsa-miR-1262, hsa-miR-1266-5p, hsa-miR-1277-5p, hsa-miR-1278, hsa-miR-129-5p, hsa-miR-1305, hsa-miR-137-3p, hsa-miR-142-3p, hsa-miR-16-2-3p, hsa-miR-17-5p, hsa-miR-181a-5p, hsa-miR-181b-5p, hsa-miR-181c-5p, hsa-miR-181d-5p, hsa-miR-186-5p, hsa-miR-190a-3p, hsa-miR-1910-3p, hsa-miR-192-5p,
hsa-miR-195-3p, hsa-miR-196a-5p, hsa-miR-196b-3p, hsa-miR-202-5p, hsa-miR-203a-3p, hsa-miR-20a-5p, hsa-miR-20b-5p, hsa-miR-215-5p, hsa-miR-216b-5p, hsa-miR-218-5p, hsa-miR-2276-5p, hsa-miR-2392, hsa-miR-25-3p, hsa-miR-2682-5p, hsa-miR-26a-5p, hsa-miR-299-3p, hsa-miR-299-5p, hsa-miR-302a-3p, hsa-miR-302b-3p, hsa-miR-302c-3p, hsa-miR-302d-3p, hsa-miR-302e, hsa-miR-302f, hsa-miR-30a-5p, hsa-miR-30b-5p,
hsa-miR-30c-5p, hsa-miR-30d-5p, hsa-miR-30e-5p, hsa-miR-3134, hsa-miR-3163, hsa-miR-32-5p, hsa-miR-3200-5p, hsa-miR-3201, hsa-miR-328-5p, hsa-miR-335-5p, hsa-miR-337-3p, hsa-miR-34b-5p, hsa-miR-3613-3p, hsa-miR-363-3p, hsa-miR-367-3p, hsa-miR-3685, hsa-miR-372-3p, hsa-miR-373-3p, hsa-miR-380-3p, hsa-miR-383-3p, hsa-miR-384, hsa-miR-3907, hsa-miR-3916, hsa-miR-3924, hsa-miR-410-3p,
hsa-miR-411-5p, hsa-miR-423-3p, hsa-miR-4317, hsa-miR-4318, hsa-miR-4423-3p, hsa-miR-4424, hsa-miR-4438, hsa-miR-4476, hsa-miR-449c-5p, hsa-miR-4518, hsa-miR-4639-5p, hsa-miR-4641, hsa-miR-4668-5p, hsa-miR-4682, hsa-miR-4701-3p, hsa-miR-4719, hsa-miR-4731-5p, hsa-miR-4735-5p, hsa-miR-4755-5p, hsa-miR-4775, hsa-miR-4791, hsa-miR-5006-3p, hsa-miR-5011-5p, hsa-miR-5089-5p, hsa-miR-510-5p,
hsa-miR-512-3p, hsa-miR-519d-3p, hsa-miR-519d-5p, hsa-miR-520a-3p, hsa-miR-520b-3p, hsa-miR-520c-3p, hsa-miR-520d-3p, hsa-miR-520e-3p, hsa-miR-520g-3p, hsa-miR-520h, hsa-miR-526b-3p, hsa-miR-548ae-3p, hsa-miR-548ah-3p, hsa-miR-548aj-3p, hsa-miR-548am-3p, hsa-miR-548aq-3p, hsa-miR-548j-3p, hsa-miR-548x-3p, hsa-miR-5589-5p, hsa-miR-570-3p, hsa-miR-578, hsa-miR-582-5p, hsa-miR-590-3p, hsa-miR-6074, hsa-miR-6083,
hsa-miR-619-5p, hsa-miR-625-3p, hsa-miR-625-5p, hsa-miR-629-5p, hsa-miR-642a-5p, hsa-miR-6504-3p, hsa-miR-6506-5p, hsa-miR-6511a-5p, hsa-miR-6516-3p, hsa-miR-6736-5p, hsa-miR-6748-5p, hsa-miR-6759-3p, hsa-miR-6759-5p, hsa-miR-6792-5p, hsa-miR-6793-5p, hsa-miR-6795-5p, hsa-miR-6807-5p, hsa-miR-6808-5p, hsa-miR-6823-5p, hsa-miR-6839-3p, hsa-miR-6872-3p, hsa-miR-6876-5p, hsa-miR-6885-3p, hsa-miR-6885-5p, hsa-miR-6887-5p,
hsa-miR-6892-3p, hsa-miR-6893-5p, hsa-miR-7107-5p, hsa-miR-7109-5p, hsa-miR-7151-3p, hsa-miR-769-3p, hsa-miR-8066, hsa-miR-92a-3p, hsa-miR-92b-3p, hsa-miR-93-5p, hsa-miR-940, hsa-miR-96-5p
